D-glucose:sodium symporter activity
Homo sapiens, Gene Ontology annotations

Enables the transfer of a solute or solutes from one side of a membrane to the other according to the reaction: D-glucose(out) + Na+(out) = D-glucose(in) + Na+(in).

Identifier: GO:0005412
Synonyms: glucose:sodium symporter activity; sodium/glucose symporter activity
Parent terms: is a carbohydrate:monoatomic cation symporter activity; is a solute:sodium symporter activity; is a D-glucose transmembrane transporter activity
Child terms with annotated genes: low-affinity D-glucose:sodium symporter activity (2)
Aspect: molecular function
Evidence codes: EXP inferred from experiment; IBA biological aspect of ancestor; IDA direct assay; IEA electronic annotation; ISS sequence or structural similarity; TAS traceable author statement

Genes annotated directly (6):
- SLC5A11 (solute carrier family 5 member 11): enables, ISS
- SLC5A1 (solute carrier family 5 member 1): enables, IDA (has input D-glucose; has target start location external side of plasma membrane; has target end location cytoplasmic side of membrane; has input sodium(1+)) PMID:20980548; IDA PMID:34880492; IDA PMID:35077764; IDA PMID:8563765; 3 more
- SLC60A2 (solute carrier family 60 member 2): enables, ISS
- SLC5A2 (solute carrier family 5 member 2): enables, EXP PMID:11133510; IDA (has input D-glucose; has target start location external side of plasma membrane; has target end location cytoplasmic side of membrane; has input sodium(1+)) PMID:20980548; IDA PMID:28592437; TAS; 1 more
- A0ABB0MV19: enables, IEA
- SLC5A3 (solute carrier family 5 member 3): enables, IEA; ISS

Shown not to apply (1):
- SLC5A4 (solute carrier family 5 member 4): enables, IDA PMID:13130073; IDA PMID:20421923; IDA PMID:22766068

Further genes annotated to more specific terms (1):
SLC5A9
